Organism: Danio rerio
Source: Gene Ontology annotations
Aspect: cellular component
Evidence codes: IBA biological aspect of ancestor; IEA electronic annotation

Genes annotated directly (4):
- ccdc136b (coiled-coil domain containing 136b): is active in, IBA
- izumo1 (izumo sperm-egg fusion 1): is active in, IBA | located in, IEA
- slmapb (sarcolemma associated protein b): is active in, IBA
- spaca6 (sperm acrosome associated 6): located in, IEA

GO term: acrosomal membrane
The membrane that surrounds the acrosomal lumen. The acrosome is a special type of lysosome in the head of a spermatozoon that contains acid hydrolases and is concerned with the breakdown of the outer membrane of the ovum during fertilization.
Identifier: GO:0002080
Parent terms: is a secretory granule membrane; part of acrosomal vesicle
